Term: sensory system disease
Species: Homo sapiens
Database: DISEASES (Jensen lab), knowledge channel; confidence from 1 to 5
Description: A nervous system disease which is located in a part of the nervous system responsible for processing sensory information that consists of sensory receptors, neural pathways, and parts of the brain involved in sensory perception. Commonly recognized sensory systems are those for vision, hearing, somatic sensation (touch), taste and olfaction (smell).
Identifier: DOID:0050155
Synonyms: sensation disorder; Sensation Disorders; Sensory Disorder; Sensory Disorders; sensory system diseases; special senses disorder
Parent terms: is a disease; is a nervous system disease; is a Neurologic Manifestations
Child terms with annotated genes: sensory system cancer (3); auditory system disease (195); skin disease (449); mouth disease (65); eye disease (590); Vision Disorders (40); Hearing Disorders (186); Otorhinolaryngologic Diseases (260); Somatosensory Disorders (3)
Further genes annotated only to more specific terms: 597

Genes annotated directly (7):
- APOE (apolipoprotein E): confidence 4, AmyCo | confidence 5, MedlinePlus
- C3 (complement C3): confidence 4, AmyCo; UniProtKB-KW | confidence 5, MedlinePlus
- C9 (complement C9): confidence 4, AmyCo; UniProtKB-KW | confidence 5, MedlinePlus
- CST3 (cystatin C): confidence 4, AmyCo; UniProtKB-KW | confidence 5, MedlinePlus
- DIABLO (diablo IAP-binding mitochondrial protein): confidence 4, UniProtKB-KW | confidence 5, MedlinePlus
- GSN (gelsolin): confidence 4, AmyCo | confidence 5, MedlinePlus
- TGFBI (transforming growth factor beta induced): confidence 4, AmyCo | confidence 5, MedlinePlus

Genes annotated directly: confidence 5, MedlinePlus | confidence 4, UniProtKB-KW (221):
SEMA4A, MSRB3, HCCS, TMC1, PRPS1, CNNM4, GJA8, COL11A2, IMPG2, TENM3, MYO7A, TMPRSS3, GUCA1A, SLC17A8, CRYBA4, CNGA3, USP45, USH1C, UNC119, SLC26A4, COCH, KCNJ13, FAM161A, RAB3GAP2, RAB3GAP1,
CA4, OSBPL2, ADCY1, WHRN, RPGRIP1, RIPOR2, PRCD, TSPEAR, CNGA1, KLHL7, CLDN14, POU4F3, LHFPL5, RPGR, MERTK, CRYAA, TOPORS, OTOA, ZNF513, CEP290, SIX6, WFS1, GJA1, PITX3, CRYBB2,
STRC, ABCA4, GDF3, ROM1, GRHL2, MYO15A, GRM6, LRTOMT, PRPF3, DRAM2, CRX, ACTG1, ARMS2, SLC24A1, CIB2, PDE6A, CRB1, TTC8, RGR, RBP3, ERCC1, PDE6G, SLC26A5, CACNA1F, CFI,
TMEM67, RAX2, DHX38, ABCB6, HMCN1, KCNQ4, CYP1B1, NAA10, PAX6, RHO, CFB, EYS, FBLN5, RARB, PRPH2, OTOGL, P2RX2, GRXCR2, NARS2, IQCB1, ELOVL4, EPS8, RD3, GPR179, MFRP,
BCOR, TPRN, GRXCR1, PITPNM3, PNPT1, PJVK, BDP1, NHS, ESRRB, HGF, HTRA1, CDHR1, SAG, CNGB3, SYNE4, COL4A6, CLIC5, RP1, PROM1, GJB3, OTX2, FZD5, PRPF31, MITF, SHH,
BEST1, RIMS1, LRIT3, RP2, CNGB1, TTLL5, MAF, SMOC1, VAX1, STRA6, CLRN1, MYO3A, RAB28, CDH23, KARS1, NMNAT1, RPE65, LOXHD1, MAB21L2, ELMOD3, MET, CX3CR1, PCDH15, KCNV2, POU3F4,
MARVELD2, OTOF, SPATA7, RDX, PDE6B, SERPINB6, CFH, SOX2, CABP2, RAX, PITX2, GDF6, RBP4, PRPF8, GJB6, FOXE3, MYH14, BMP4, DIAPH1, TECTA, TULP1, GUCA1B, IDH3B, SRD5A3, HOMER2,
TMIE, TRIOBP, SMCHD1, AIPL1, TNC, MYH9, VSX2, ADAM9, ZNF408, EYA4, TRPM1, IMPDH1, HMX1, RP9, FOXC1, LRAT, ALDH1A3, TBC1D24, DCDC2, OTOG, GUCY2D, ILDR1, CCDC50, USH2A, SMPX,
PRSS56, HMGB3, LCA5, CRYM, PTPRQ, WDR19, SNRNP200, ESPN, NRL, POC1B, CEACAM16, GSDME, MT-CO1, ERCC6, NR2E3, MYO6, RDH12, TMEM132E, GJB2, PCARE, C2

Genes annotated directly: confidence 4, UniProtKB-KW (202):
EPHA10, CLDN9, ADGRV1, CRYBA1, USH1G, FAR1, LTBP2, KITLG, GNPAT, CLPB, GPATCH3, ARHGEF18-2, ATP11A, SLC16A12, MAP1B, TRRAP, CRYGC, CDC14A, TRMU, COL11A1, NOP10, LONP1, VPS4A, HGSNAT, CRYBB1,
OFD1, NUP188, DIAPH3, PI4KB, EFEMP1, GAS2, CD164, GNB3, VCAN, GAB1, BFSP1, SLC7A14, TRNT1, HARS1, CTDP1, SCD5, TBK1, STX4, MAK, PSMC3, PANK4, HSF4, FYCO1, VWA8, HK1,
ABHD5, TEK, SLC44A4, IFT54, ATOH1, MED27, PCYT1A, ARSG, CEP250, PPP2R3C, CHMP4B, AGBL5, CRYAB, MPZL2, MVK, MIP, ROR1, DMPK, SAMD11, OPTN, ARHGEF18, SIPA1L3, GNAT1, LMX1A, VIM,
MYO1F, CYP27A1, UNC45B, LIM2, CEP78, RECQL4, GREB1L, CRYBA2, REST, OCRL, IFT172, DHDDS, BBS2, CFAP418, LSS, SNX3, ASB10, TMTC4, ARL2, TRPM3, TMEM216, TKFC, OPA3, IDH3A, NYX,
SLC2A1, TLCD3B, ARL6, AGK, LOC102724652, IMPG1, SIX1, GPR156, KIAA1549, MINAR2, DKC1, TMEM43, PPIP5K2, SDCCAG8, NLRP3, FLVCR1, SLC12A2, PKHD1L1, S1PR2, PIK3C2A, CRB2, NEK2, EXOSC2, DNMBP, ABHD12,
GCNT2, GALK1, NPHP1, LOXL1, EPS8L2, CLCC1, COL18A1, GFER, GJA3, IFT140, COL2A1, NTF4, POMGNT1, MYOC, EPG5, TLR4, HKDC1, GALT, SCAPER, PRPF4, THOC1, PNPLA6, ERCC2, TDRD7, RP1L1,
ATP2B2, AGPS, ALMS1, FTL, PEX7, RDH11, ABCC1, GLS, KIF3B, TUBB4B, COPB1, PDZD7, IARS2, CRYBB3, PDE1C, INPP5K, SPNS2, KCNA4, MCM2, EPHA2, CRYGB, MT-CYB, ESRP1, USP48, SLC4A4,
DMXL2, GRK1, REEP6, PISD, SMG8, WDR36, EBP, TBL1Y, PHYH, HYCC1, AFG2B, PRPF6, SLC33A1, NPHP4, BFSP2, CLRN2, PLS1, MSMO1, LEMD2, MT-ATP6, CAPN15, GRAP, CRYGD, AHR, CRYGS,
TMCO1, WBP2

Genes annotated directly: confidence 5, MedlinePlus (150):
AADAC, ACTB, ADAMTSL4, AGBL1, ALX1, ARR3, ASPM, ATF6, ATOH7, ATP1B1, BMP7, BSND, C12orf57, CABP4, CACNA2D4, CAST, CC2D2A, CERKL, CETP, CFAP410, CFHR1, CFHR2, CFHR3, CFHR4, CFHR5,
CHD7, CHM, CHN1, CLDN19, COL10A1, COL4A1, COL4A3, COL4A4, COL5A1, COL8A1, COL8A2, COX7B, CRIM1, CTNNB1, CYP4V2, DCN, DOCK9, DPYD, DSPP, ERCC5, F13B, FADD, FAM111A, FBN1, FILIP1L,
FNBP4, FNDC3B, FOXL2, FOXO1, FRAS1, FREM1, FREM2, FRK, FRMD7, FSCN2, FZD4, GIPC3, GLI2, GNAT2, GPR143, GPSM2, GRIP1, hsa-miR-96-5p, IGBP1, IL1A, IL1RN, KANK4, KAT6B, KIF11, KIF21A,
KMT2D, KRT12, KRT3, LAMC1, LIPC, LOX, LRP2, LRP5, LRPAP1, MAFB, MAP2, MIR184, MT-RNR1, MT-TS1, MT-TS2, MYCN, NDP, NDUFB11, OAT, OPN1LW, OPN1MW, OPN1SW, P4HA2, PAX2, PDE6C,
PDE6D, PDE6H, PHOX2A, PIGL, POLR1C, POLR1D, PORCN, PQBP1, PRIMPOL, PTCH1, PXDN, RB1, RDH5, RERE, RGS9, RGS9BP, RLBP1, RPGRIP1L, RS1, SALL1, SALL2, SALL4, SCLT1, SCO2, SEMA3E,
SIX3, SLC39A5, SLC4A11, TBC1D20, TBC1D32, TBX22, TCF4, TCOF1, TFAP2A, TIMP3, TJP2, TMEM98, TMX3, TNFRSF10A, TSPAN12, TUBB2B, TUBB3, VSX1, WNT10A, YAP1, ZEB1, ZEB2, ZIC2, ZNF469, ZNF644

Genes annotated directly: confidence 4, AmyCo (5):
- ACTA2 (actin alpha 2, smooth muscle)
- APCS (amyloid P component, serum)
- CLU (clusterin)
- LTF (lactotransferrin)
- SERPINA1 (serpin family A member 1)
